Organism: Homo sapiens
Source: Harmonizome dataset Pathway Commons Protein-Protein Interactions
Set type: interacting protein
Association: protein-protein associations from low-throughput or high-throughput protein-protein interaction data
Measurement: association by data aggregation

Genes (106):
USF2 PKNOX1 ESR1 BRD7 MDM2 RELA TFCP2 WHR1 HPF1 CTCF INO80E MTCL3 SMARCC2 HMGB3 TERF2IP NFATC2 VRK1 GTF2I TP53 NKX3-1 CRX CTBP1 DNTTIP1 MIDEAS GRIN1
RAN NR2F1 YY1 GCH1 RB1 NR2F2 DDX39B UBE2I SIN3B ARID2 UBP1 ZBTB7B SENP1 CABIN1 SUMO1 ZNF335 CHRAC1 THYN1 PCNA MECP2 MAPK3 PRDM16 HMGB2 DNMT1 EHMT1
TTK HMGB1 WIZ PARP2 ZHX3 CKAP5 PPP1CC POLE2 SAP130 TFAP4 HDAC1 SFPQ PIAS1 CLOCK MTA3 ZNF462 NR2F6 SMARCB1 HLTF ZZZ3 CEBPB BRCA1 GABPA HTT PPP6R3
TTF2 S100A8 SUMO2 MBD2 MDC1 MAPK1 NGEF TOPBP1 EP300 ESRRA HDAC2 NAV3 SP1 PTPA CREBBP NFIC APEX1 UHRF2 TFCP2L1 RAD50 YEATS2 UBC RBBP4 ARID1A TERF2
SMARCE1 ZBTB7A NFIA BTAF1 EHMT2 E2F1

Gene list: SP3
Sp3 transcription factor. This gene belongs to a family of Sp1 related genes that encode transcription factors that regulate transcription by binding to consensus GC- and GT-box regulatory elements in target genes. This protein contains a zinc finger DNA-binding domain and several transactivation domains, and has been reported to function as a bifunctional transcription factor that either stimulates or represses the transcription of numerous genes. Transcript variants encoding different isoforms have been described for this gene, and one has been reported to initiate translation from a non-AUG (AUA) start codon. Additional isoforms, resulting from the use of alternate downstream translation initiation sites, have also been noted. A related pseudogene has been identified on chromosome 13. [provided by RefSeq, Feb 2010] (NCBI Entrez Gene Database, 6670)
Link: http://www.ncbi.nlm.nih.gov/gene/6670
